Organism: Homo sapiens
Source: Rat Genome Database disease ontology annotations
Evidence codes: EXP inferred from experiment; IAGP association of genotype and phenotype

Genes annotated directly (1):
- WT1 (WT1 transcription factor): EXP from CTD; IAGP from ClinVar; IAGP from OMIM; 17 more

Disease: Frasier syndrome
A syndrome that is characterized by gonadal dysgenesis, streak gonads, progressive focal segmental glomerulonephropathy and the development of urogenital cancers that is the result of mutation in the WT1 gene.
Identifier: DOID:0050438
Parent terms: is a autosomal dominant disease; is a syndrome; is a end stage renal disease; is a 46, XY Disorders of Sex Development
